hsa-miR-202
Homo sapiens, Harmonizome dataset TargetScan Predicted Conserved microRNA Targets

microRNA 202. microRNAs (miRNAs) are short (20-24 nt) non-coding RNAs that are involved in post-transcriptional regulation of gene expression in multicellular organisms by affecting both the stability and translation of mRNAs. miRNAs are transcribed by RNA polymerase II as part of capped and polyadenylated primary transcripts (pri-miRNAs) that can be either protein-coding or non-coding. The primary transcript is cleaved by the Drosha ribonuclease III enzyme to produce an approximately 70-nt stem-loop precursor miRNA (pre-miRNA), which is further cleaved by the cytoplasmic Dicer ribonuclease to generate the mature miRNA and antisense miRNA star (miRNA*) products. The mature miRNA is incorporated into a RNA-induced silencing complex (RISC), which recognizes target mRNAs through imperfect base pairing with the miRNA and most commonly results in translational inhibition or destabilization of the target mRNA. The RefSeq represents the predicted microRNA stem-loop. [provided by RefSeq, Sep 2009] (NCBI Entrez Gene Database, 574448)

Link: http://www.targetscan.org/cgi-bin/targetscan/vert_70/targetscan.cgi?mirg=hsa-miR-202
Set type: microRNA
Association: target gene-microRNA associations predicted using conserved miRNA seed sequences
Measurement: association by computational motif search

Genes (793):
MMP1, RBFOX2, PIK3IP1, RBFOX1, STARD13, XRN1, MYCN, ZPLD1, S100A8, WASL, RAG1, HAND2, SLC38A9, YIPF1, ATXN7L2, TRHDE, GALNT2, SYT1, HECTD2, TAF5, RTCA, SENP2, NIPAL4, SCYL3, GHR,
GRAMD2B, ALKBH1, TAB2, DUSP1, STARD3NL, ERO1A, UHRF1, FARP1, COL15A1, IL6R, SELENOT, SYT2, ARID3B, AGBL2, CREM, MED6, SLC16A10, CPED1, PPARGC1B, GK5, HAS2, ADIPOR2, BOLL, PCTP, NID2,
RAB11FIP2, PPARGC1A, CPEB2, IPO11, PTPRO, ZNF644, MIOS, CAP1, SLC25A4, HMGA2, CEP85L, HELZ, ARL5A, ENOX2, SULF2, POU2F2, PTPRD, EPHA3, BTG2, ZNF200, IL10, CCNJL, GLB1, SLC9A9, SCML4,
SLC37A4, MEX3A, FAM180A, RORC, TRIB1, CRTAP, CIMAP3, OSER1, SLC30A4, LOXL4, GALNT1, STAB2, SMAP1, LAMP2, TMC7, MEF2C, SEMA3D, BNC2, RNF139, MMP11, AAK1, TAT, NDST3, MOB4, HSD17B11,
RGS16, DZIP1, KIF2A, DLC1, GALNT12, YPEL2, MYRIP, POSTN, HSPE1-MOB4, INO80D, FBXO30, POC1B-GALNT4, LAMA1, STYX, ATP6V0A2, NIPSNAP1, SH3RF3, LMLN, SEC24C, COL9A3, TPP1, GALNT4, ADAMTS4, TASOR, RNF13,
SPON2, IKZF2, INPP5A, TRAK2, SLCO5A1, COL6A3, LEPROTL1, MTMR12, IP6K2, FBXL19, NOX4, THEM4, HNRNPC, ARMC8, MRTFA, DST, RAPGEF6, PARD6B, RB1, SASH3, ACVR2A, FMN1, TRAF6, TSPAN2, FGF5,
PCM1, COL11A1, DCUN1D4, BEND4, ZC3H11A, CPEB3, ADAMTS9, TECPR2, SIMC1, TFAP2B, ABHD13, CEP164, FUS, DMP1, LRRC59, DUSP9, ADAMTS14, ZFYVE16, ACTA1, MEST, CEBPD, ETNK1, DNAJC1, DNAJB9, PGRMC1,
LBH, SLCO4C1, ST6GAL2, GDPD1, SIM2, SPCS3, PLEKHO1, BTBD3, BSN, PM20D2, MRS2, GABPA, FAR2, TMEM65, GTF2I, ROCK1, VAMP3, MMD, GPC3, FAM135A, LCK, SLC7A14, ANKRA2, ACVR1C, ENTREP2,
CDYL, ATG16L1, LRIG3, ARHGEF38, GDF6, MMGT1, FGD4, CAPN6, PXDN, TRIM71, MAP4K3, CCNY, MON2, PNP, EPHA7, SEC14L1, ERCC6, PYGO2, ANP32E, THAP9, MEIS2, ABHD17C, DTX2, DENND6A, KCNK3,
SHISA5, KCNQ4, ZNF583, SREK1IP1, EPHA4, CSNK1G1, GAREM1, LRIG2, SENP5, DNAJB11, THOC2, KHNYN, NEK7, COIL, ZBTB10, NAP1L1, NLN, KCNJ11, KIF1B, PMAIP1, PCDH19, ARK2C, FMOD, TMEM167B, HK2,
ZNF526, FIGNL2, SOX6, C8orf58, LRRN3, ARL6IP6, FNDC3A, CHSY3, TSC22D2, CERT1, NEFM, SLC6A15, GABRA6, MED8, RAB27B, FNDC3B, NPHP3, LY75, CPEB1, GTPBP2, DUSP4, CTDSPL2, LIN28B, IL6, CASP3,
MBD2, ABL2, NTRK3, SLC35D2, DVL3, CSMD1, ZNF322, KLHDC3, HMGCS1, HECW1, COL4A2, UBXN4, HOXA9, AGO4, RAMAC, SNAP23, NPEPL1, HIF1AN, GNPTAB, RALGPS1, GPCPD1, STXBP5, TET2, RAB8B, HAND1,
EGLN2, SLC24A2, IGSF1, MDM4, DORIP1, PTP4A2, PXT1, CNTRL, POGZ, CPA4, CNOT2, COL1A2, BCAP29, EOGT, PHACTR2, CALN1, TGFBR1, RTL9, CAPN3, STRBP, DDX19B, MLLT10, THBS1, DDX19A, GRIK2,
USP44, SMIM3, COL4A1, MSR1, TSPEAR, RNF44, POGLUT1, DPH3, DDI2, DNAAF9, UHRF2, RAVER2, APBB3, MANEAL, NIPA1, MAPK6, STARD9, STX3, AGO3, ADAMTS8, LIPT2, SLC16A9, SEMA4F, INTS2, TEX261,
DENND11, MAPK9, CALD1, ARHGEF7, ARHGAP19, LUC7L3, ATPAF1, SERF2, ANGPTL2, COL3A1, TRPM6, TMEM234, USP47, CEMIP2, GXYLT1, BCL7A, NEK3, SUCLG2, OLR1, TTC31, CCNJ, RNF170, AGO1, SNX6, FRAS1,
ZNF879, CDC34, RRM2, CILK1, KCTD21, CCNF, COL4A5, ACSL6, PRR18, KIAA0930, PALD1, UGGT1, RNF38, PRRC2C, PLEKHG7, PLEKHG6, TGFBR3, CCL7, YOD1, CEP20, ZFYVE26, YAF2, USP12, SKIDA1, MGA,
JAM3, MAP3K1, HIF3A, TLNRD1, XKR4, SLC25A18, NGF, NCOR1, SH2B3, SWSAP1, CCR7, XKR8, ZKSCAN2, FIGN, VASH2, PRTG, EYA3, GNG2, IGF1R, CCND2, TRMT13, MGAT4A, USP21, IDH2, CLCN5,
USP20, GJC1, PLA2G3, SLC5A9, CD276, PRRT4, CPEB4, LCOR, SUB1, UTRN, NAA30, TTC39C, PAG1, CYB561D1, FBXL12, SLC46A3, BLOC1S5, CCND1, HIC2, CDV3, NEXMIF, DYRK2, ZSWIM4, LSM11, CD200,
ADAMTS1, LOXL3, TNFSF9, FGD6, SCN11A, LINGO1, KLHDC8B, BEGAIN, VSNL1, LRFN4, SMUG1, NRK, GRHL2, ARID3A, SCD, SLC60A1, CLDN12, PAPPA, PTAR1, BRD3, EDN1, TBKBP1, DLGAP4, EFNB3, SNX30,
SPEG, FAS, ZKSCAN5, DPP3, EIF4EBP1, PDPR, IGF2BP3, SLC30A6, ZNF473, TET3, KLHL6, SOX11, PBX3, LIMD1, TTLL4, CAPN15, FZD4, DMD, CACNA1I, TAF9B, VAV3, PLEKHA8, STK24, TMEM26, SULF1,
ZNF280B, CALM1, TRIB2, VGLL3, ITGB3, GCNT4, RASGRP1, YTHDF3, SRGAP3, SREK1, RFLNB, NHLRC3, SYNCRIP, SIRAL2, ARHGAP28, CHN2, SBK1, MEAK7, SLC12A9, TP53, GOPC, RRAGD, SLC66A1, CCDC71L, OSMR,
B3GNT1, PLXND1, ADCY9, ZC3H3, MYCL, SEMA4C, FAM43A, ZNF566, IL13, NAA40, WDR47, IGF2BP2, TMPO, ZNF689, WWTR1, NDST2, CGN, DICER1, ATP2A2, GAS7, LPGAT1, PLXNA1, TRANK1, MFAP3L, RANBP2,
FASLG, ZSWIM5, CHST3, ZBTB8A, IRS2, ATF7, GPR137C, ATP8B4, GALE, ANKRD49, XK, DNAJB1, NKIRAS2, ATP7B, PRMT2IP, UBFD1, KATNAL1, SLC22A23, PDE12, LIN28A, IMPG2, DAGLA, LIPH, KMT2D, DTX4,
SHANK2, MXD1, MAP4K4, PARP8, B3GAT1, FGF11, IGDCC3, STEAP3, RBMS1, DPYSL3, KCTD17, CDK6, AKAP13, PARM1, SMC1A, TMPRSS2, DUSP7, ADRB3, LBR, SYT7, SPIRE1, FOXP1, RIMOC1, GAN, BACH1,
NRAS, MARCHF9, ADRB1, CNOT6L, PBX2, MNT, GRID2IP, ADAMTS15, SECISBP2L, SPTBN4, ITGA11, TMEM229B, DRP2, ATOSB, CHD9, XPR1, ENAH, RPS6KA2, RBM38, DUSP16, KPNA4, RABEP1, SAMTOR, ATXN7L3, CACNA1D,
FHIP2B, GYG2, POU2F1, EDEM3, PLXNA4, GIPC1, GOLT1B, APPBP2, EPB41, PPTC7, LRP6, UBE2W, ZNF784, CHD7, E2F6, EIF2S2, NAA15, MOSMO, NYNRIN, ARPP19, TSPAN9, IGDCC4, AMER3, NOL4L, PKN2,
CDKN1A, SEMA4G, PRKAA2, COL5A2, TMPPE, RGS6, IKZF4, CACNA1E, FAXC, ADAMTS5, MEGF11, DCUN1D3, GPR26, BAHD1, FNIP1, SLC2A12, ACVR2B, SMIM13, LMX1A, NUMBL, SETD7, NHLRC2, GDAP2, CYTH3, ONECUT2,
KIAA0040, SNX27, PGAP1, KCMF1, BLTP3A, MIER2, CSRNP3, MTPN, TMTC3, PURB, FRS2, WDR37, ZNF516, VANGL2, GLI2, GPAT4, BCL2L1, RICTOR, EFHD2, IGLON5, ATG9A, HCFC2, SEC14L5, PRR14L, KBTBD8,
SESTD1, PRDM1, RAB3GAP2, WIPI2, FOXN3, NEGR1, GDF11, TULP4, ENTPD7, IGF2BP1, CANT1, PPP1R15B, PPARA, CBX5, MTMR9, B3GNT7, FZD3, PCGF3, ZNF275, HDLBP, DCUN1D2, USF3, MAPK1IP1L, IGF1, ATP2B4,
CRB2, SOCS4, TENM1, ZMAT3, ASPHD2, MYCBP, LRRC10B, SLC25A53, HIPK2, LDLRAD4, BMF, TNRC6B, SURF4, SYT11, SLC4A7, COL19A1, STX17, PEG10, CALU, TMOD2, L2HGDH, TNFRSF1B, TTL, ERCC4, ANKRD12,
SRGAP1, FREM2, C1GALT1, ATXN7L3B, VCPIP1, C1orf21, VPS37B, MAP3K3, INSR, GABBR2, ST3GAL1, BCAT1, SLC1A4, FOXP2, KPNA1, MTDH, PGM2L1, HS2ST1, RBMS2, TMEM178B, RIMS3, FBXO45, NEMP1, NMNAT2, CBL,
SCN4B, GRIN3A, OTUD3, PRRX1, GNS, ZBTB39, CHIC1, TOR1AIP2, XYLT1, TRIM67, ICMT, TSPAN18, MGLL, KLHL24, ZNF618, ANKFY1, ANKRD52, MVB12B
